Organism: Homo sapiens
Source: DisGeNET, all sources
Class: Congenital Abnormality

Score 0.1 to 0.3 (50):
JAG1 APC B2M BMPR1B BRCA1 BRCA2 COL2A1 DHODH ERCC4 EXT1 EXT2 FANCA FANCC FANCD2 FANCE FANCB FANCF FANCG FGF10 FGFR3 FGFR2 IHH LRP4 PDE4D PRKAR1A
RAD51 RAD51C RPL26 SHOX TBX3 XRCC2 ZBTB16 GDF5 RECQL4 CHST3 CUL7 MAD2L2 EXOC6B OBSL1 UBE2T PIGT FANCL RFWD3 FANCI SALL4 FANCM PALB2 CCDC8 BRIP1 SLX4

Disease: ULNAR HYPOPLASIA
UMLS: C1860614
